Curated Gene Ontology annotations of one organism
Evidence codes: ISS sequence or structural similarity

mitochondrial inner membrane (cellular component, GO:0005743)
- MT-ND4L (NADH-ubiquinone oxidoreductase chain 4L): located in, ISS

respiratory chain complex I (cellular component, GO:0045271)
- MT-ND4L: part of, ISS

NADH dehydrogenase (ubiquinone) activity (molecular function, GO:0008137)
- MT-ND4L: enables, ISS

Organism: Macaca ochreata
